Transcription factor: FOXH1 (forkhead box H1)
Species: Homo sapiens
Database: ChEA3 tissue library, muscle
Content: genes co-expressed with the factor in samples of this tissue

Co-expressed genes (299):
TAFA4, REEP6, DOK4, UNCX, WFIKKN1, NPFFR2, BMP2, KLHL14, GATA5, PDK1, PNMA3, EPHA8, TMEM92, COL22A1, PTH1R, BEX4, ARTN, CLDN19, ODAM, RADIL, ZNF467, ARID3B, SLC30A3, CREM, NKX2-6,
CLCNKA, HOXB1, ATP1B2, SSC4D, RTN4RL1, ZMYM3, CDH3, TGIF2, WDR86, ZSCAN1, F11R, RALYL, NKX2-5, C1QTNF4, CCDC183, PCYT1B, TARDBPP2, FUT5, LIX1, ATP1A1, MAPK4, LINGO1, WNT2, PLPPR3, SPSB4,
SALL2, SC5D, KNDC1, CLCNKB, SORCS1, CCDC160, IRX4, HIC2, QPRT, SMAD6, DIPK1B, LPAR2, PTH2, PPP1R13B, FGFR3, TBKBP1, RRP7BP, RSPO3, TLE6, GATA4, EMC10, CLDN6, BIK, KEL, MCRIP2P1,
EPOR, MYH6, GGT2P, TM7SF2, LPCAT4, SOX12, FBN2, EXTL3, FGF18, RIMBP2, IRX1, SORCS3, ISOC1, RP11-76H14.2, PSKH2, FAM131C, IRX2, CPS1, ARID3A, BAMBI, AMT, USH1G, COL2A1, NIPSNAP1, GGT3P,
DCST2, RND2, BAZ2A, DNAJC6, MIR1915HG, LRFN1, UGT3A2, HAPLN4, VCAM1, DOC2GP, NLGN3, CFC1B, BNIP3P1, PDE6B, TMEM125, RBPMS2, PI4KAP2, C19orf67, GJA3, DAB1, EFNA1, KMT5C, SGPP2, BMP7, NINL,
ARHGAP42, SMIM10L2A, MYCN, ZFP36L1, AC008132.14, MACROH2A2, AMHR2, EFNB3, TMEM41A, MDK, ID4, NME4, GGA2, SEPTIN12, PRKCZ, CCNB1IP1, LRRN4, LL0XNC01-131B10.2, USP11, MEX3A, SREBF2, EMILIN2, APOE, MAGEF1, VSTM2L,
TMEM200B, TMEM185A, LMNTD2, EZR, VANGL2, RCOR2, DHRS13, AC108059.1, AKAP8L, NELFA, DLL3, TSEN54, RNF44, TRMU, BEX3, PAQR6, TMEFF1, EPHB3, TDRP, RHOT2, TRIM24, CAMK1G, CXXC4, NPY5R, TRH,
PFKP, RXRG, KCNIP4, DMRTC1, EHMT2, GPR148, WSB1, INTS6L, IRX3, PAK4, H1-10, CTTNBP2, CRACR2B, EPB41L3, CASP9, TSPAN15, ID2, OBSL1, JPH3, ISL1, HAND1, PTPRD, ADRA2B, ASIC4, DLG3,
SPINT2, WASF1, STRCP1, C20orf96, ELFN1, RIMS3, DNAJC5G, PRKCH, GPX5, HCN4, FAM222A, TRPC3, PPP2R1A, RPS27P25, DENND1C, OTUB1, KCNJ5, PPP1R13L, ISYNA1, GIPR, MIF, LBH, GAL3ST3, GYG2, SAMD10,
MSX2, COQ8B, NAT14, KDM4B, KCNN1, NUDT4, HID1, EFNA3, RBPMS, SALL1, GABBR1, MGAT3, SELENOV, ANKZF1, SETD5, PGAM1, NR2F6, ADCY8, PAFAH1B3, NISCH, COL6A4P2, BRINP2, OVGP1, PBX2, NRTN,
CACFD1, LLGL2, PPP1R26, RP11-326C3.4, PKP2, MORN4, CPNE4, DPP3P2, HAPLN2, ACVR1B, SNRPN, CAMSAP3, CCNJL, HK1, APBB1, DACT1, DCAKD, CFC1, LRRTM1, MAGED2, H3P6, LYZL4, KCNIP2, ZSCAN18, CERS4,
ZNF775, FBH1, AKIRIN1, SLC25A6, SSPOP, CPSF1, MVB12A, FOXP4, SYNGAP1, AC010980.2, PDK3, SALL4, TMEM259, PI4KAP1, PCDHAC2, IST1, RPS6KA1, LRRC75B, WNT11, CIMAP3, CHCHD6, SIX5, TMEM51, SMIM1
